Organism: Mus musculus
Source: Alliance of Genome Resources disease annotations
Evidence codes: IEA electronic annotation

Associated genes (16):
- Cd209a (CD209a antigen): implicated via orthology, IEA based on CD209 (Hsa)
- Il21 (interleukin 21): marker via orthology, IEA based on IL21 (Hsa)
- Kir3dl1 (killer cell immunoglobulin-like receptor, three domains, long cytoplasmic tail, 1): implicated via orthology, IEA based on KIR3DS1 (Hsa)
- Slc6a4 (solute carrier family 6 (neurotransmitter transporter, serotonin), member 4): implicated via orthology, IEA based on SLC6A4 (Hsa)
- Fcgr3 (Fc receptor, IgG, low affinity III): implicated via orthology, IEA based on FCGR2A (Hsa)
- Tap2 (transporter 2, ATP-binding cassette, sub-family B (MDR/TAP)): implicated via orthology, IEA based on TAP2 (Hsa)
- Cd1d2 (CD1d2 antigen): marker via orthology, IEA based on CD1D (Hsa)
- Kir3dl2 (killer cell immunoglobulin-like receptor, three domains, long cytoplasmic tail, 2): implicated via orthology, IEA based on KIR3DS1 (Hsa)
- Cd209c (CD209c antigen): implicated via orthology, IEA based on CD209 (Hsa)
- Fcgr2b (Fc receptor, IgG, low affinity IIb): implicated via orthology, IEA based on FCGR2A (Hsa)
- Cd209e (CD209e antigen): implicated via orthology, IEA based on CD209 (Hsa)
- Cd209d (CD209d antigen): implicated via orthology, IEA based on CD209 (Hsa)
- Ifnl2 (interferon lambda 2): implicated via orthology, IEA based on IFNL1 (Hsa)
- Cd209b (CD209b antigen): implicated via orthology, IEA based on CD209 (Hsa)
- Ifnl3 (interferon lambda 3): implicated via orthology, IEA based on IFNL1 (Hsa)
- Cd1d1 (CD1d1 antigen): marker via orthology, IEA based on CD1D (Hsa)

Disease: dengue hemorrhagic fever
A dengue disease that occurs when a person experiences a second infection with a heterologous Dengue virus (Orthoflavivirus denguei) serotype, which is transmitted by Aedes mosquito bite. The infection has symptom hemorrhagic lesions of the skin, has symptom thrombocytopenia, has symptom reduction in the fluid part of the blood, and has symptom high fever. Four distinct Dengue virus serotypes have been identified.
Identifier: DOID:12206
Synonyms: dengue haemorrhagic fever; DHF; hemorrhagic dengue; Philippine Hemorrhagic Fever; severe dengue; Singapore hemorrhagic fever
Parent terms: is a dengue disease
